V2L
Caenorhabditis elegans, WormBase anatomy annotations

Seam hypodermal cell, postembryonic blast cell

Identifier: WBbt:0004902
Parent terms: is a seam cell; is a V cell

Genes expressed here (21):
- plx-1 (Sema domain-containing protein): WBPaper00005257
- cam-1 (Tyrosine-protein kinase receptor cam-1): WBPaper00003653
- nhr-25 (Nuclear hormone receptor family member nhr-25): WBPaper00004124
- cdh-3 (Cadherin-3): WBPaper00002636
- lin-14 (Protein lin-14): WBPaper00001137; WBPaper00001468
- hbl-1 (C2H2-type domain-containing protein;Hunchback-like protein): WBPaper00003392
- peb-1 (FLYWCH-type zinc finger-containing protein peb-1): WBPaper00024643
- rnt-1 (Runt-related transcription factor rnt-1): WBPaper00026868
- daf-3 (Smad protein daf-3): WBPaper00002915
- rbm-26 (C3H1-type domain-containing protein;RRM domain-containing protein): WBPaper00040986
- egl-18 (Putative transcription factor egl-18): WBPaper00042342
- cki-1 (Cyclin-dependent kinase inhibitor 1): WBPaper00003201
- mab-5 (Homeobox protein mab-5): uncertain, WBPaper00001639
- lin-22 (Helix-loop-helix protein lin-22): WBPaper00053295
- dpy-19 (C-mannosyltransferase dpy-19): WBPaper00004437
- ceh-16 (Homeobox protein engrailed-like ceh-16): WBPaper00040986; WBPaper00024903
- ceh-20 (Homeobox protein ceh-20): WBPaper00025016
- cye-1 (G1/S-specific cyclin-E): WBPaper00005708
- scc-1 (Sister chromatid cohesion protein 1): WBPaper00005937
- myrf-2 (Myelin regulatory factor homolog 2, N-terminal): WBPaper00040986
- nhr-168 (Nuclear Hormone Receptor family): WBPaper00005281
